regulation of DNA strand resection involved in replication fork processing
Mus musculus, Gene Ontology annotations

Any process that modulates the frequency, rate or extent of DNA strand resection involved in replication fork processing.

Identifier: GO:0110026
Parent terms: is a regulation of DNA metabolic process
Regulates: regulates DNA strand resection involved in replication fork processing
Child terms with annotated genes: negative regulation of DNA strand resection involved in replication fork processing (1)
Aspect: biological process
Evidence codes: IBA biological aspect of ancestor; IEA electronic annotation; ISO sequence orthology; ISS sequence or structural similarity

Genes annotated directly (1):
- Zfp365 (zinc finger protein 365): involved in, ISS; IBA; IEA; ISO

Further genes annotated to more specific terms (1):
Dynll1
